Organism: Homo sapiens
Source: Enrichr library COMPARTMENTS Curated 2025
Set type: proteins located in a subcellular compartment
Resource: https://compartments.jensenlab.org/Search

Genes (365):
A1BG, A2M, ABI3BP, ACAN, ACHE, ADAM19, ADAMDEC1, ADAMTS10, ADAMTS4, ADAMTSL4, ADIPOQ, AEBP1, AGRN, AGXT, AHSG, AIFM2, AMBP, AMELX, AMELY, AMTN, ANG, ANGPT1, ANGPT2, ANGPT4, ANGPTL1,
ANGPTL2, ANGPTL3, ANGPTL4, ANGPTL5, ANGPTL6, ANGPTL7, ANXA1, ANXA11, ANXA2, ANXA4, ANXA5, ANXA6, ANXA7, ANXA8L1, APCS, APLP1, APOA1, APOA4, APOC3, APOE, APOH, ASPN, AZGP1, BCAM, BCAN,
BGN, C1QA, C1QB, C1QC, CASK, CBLN1, CBLN4, CCDC80, CD151, CDH13, CDH2, CHADL, CILP, CLCF1, CLEC14A, CLEC3B, CLU, CMA1, COCH, COL10A1, COL11A1, COL11A2, COL12A1, COL13A1, COL14A1,
COL15A1, COL16A1, COL17A1, COL18A1, COL19A1, COL1A1, COL1A2, COL20A1, COL21A1, COL22A1, COL23A1, COL24A1, COL25A1, COL26A1, COL27A1, COL28A1, COL2A1, COL3A1, COL4A1, COL4A2, COL4A3, COL4A4, COL4A5, COL4A6, COL5A1,
COL5A2, COL5A3, COL6A1, COL6A2, COL6A3, COL6A5, COL6A6, COL7A1, COL8A1, COL8A2, COL9A1, COL9A2, COL9A3, COLEC12, COLQ, COMP, CPA4, CRELD1, CSPG4, CSTB, CTHRC1, CTSB, CTSC, CTSD, CTSF,
CTSG, CTSH, CTSL, CTSS, CTSZ, CXCL12, DAG1, DCN, DEFA1, DEFA1B, DPT, DST, ECM1, EDIL3, EFEMP1, EFEMP2, EGFL7, ELANE, EMILIN1, EMILIN2, EMILIN3, ERBIN, ERLN, ESM1, F12,
F13A1, F3, F7, F9, FBLN1, FBLN2, FBLN5, FBN1, FBN2, FCN1, FCN2, FCN3, FGA, FGB, FGFBP3, FGG, FGL1, FGL2, FIBCD1, FLG, FMOD, FN1, FRAS1, FREM1, FREM2,
FREM3, GDF10, GPC1, GREM1, HAPLN1, HAPLN2, HAPLN3, HAPLN4, HDGF, HMCN1, HMCN2, HNRNPM, HPX, HRNR, HSP90B1, HSPG2, HTRA1, ICAM1, IFNA2, IGFBP7, IGFBPL1, IL7, INHBE, ITIH1, ITIH2,
ITIH4, ITIH5, KAZALD1, KNG1, KRT1, L1CAM, LAMA1, LAMA2, LAMA4, LAMA5, LAMB1, LAMB3, LAMB4, LAMC1, LAMC2, LAMC3, LEFTY2, LGALS1, LGALS3, LGALS3BP, LGALS4, LGALS9, LMAN1, LMAN1L, LMNB2,
LOX, LOXL1, LOXL2, LOXL3, LOXL4, LTBP1, LTBP3, LTBP4, LUM, MARCO, MARCOL, MATN1, MATN2, MATN3, MATN4, MFAP2, MFAP4, MFAP5, MFGE8, MGP, MMP2, MMP23B, MMP28, MMP8, MMP9,
MMRN1, MMRN2, MUC17, MUC2, MXRA5, MXRA7, MYOC, NCAM1, NCAN, NDP, NID1, NID2, NPNT, NPPA, NTN4, OGN, ORM1, ORM2, OTOL1, P3H2, PCSK6, PDGFB, PF4, PKM, PLG,
PLOD1, PLOD2, PLOD3, PLPPR2, PLPPR3, PLSCR1, PODN, PODNL1, POSTN, PPP3CA, PRELP, PRSS58, PXDN, RARRES2, RBP3, S100A10, S100A4, S100A6, S100A7, S100A8, S100A9, SBSPON, SDC2, SDC3, SEMA3B,
SERPINA1, SERPINA3, SERPINB1, SERPINB12, SERPINB6, SERPINB8, SERPINB9, SERPINC1, SERPINE1, SERPINE2, SERPINF1, SERPINF2, SERPING1, SERPINH1, SFRP1, SFRP2, SFTPA2, SGPP2, SHH, SLC48A1, SLPI, SMOC1, SMOC2, SOD3, SPARC,
SPOCK1, SRPX, SRPX2, SSC5D, STK4, TGFB1, TGFB2, TGFB3, TGFBI, TGM2, TGM4, THBS1, THBS2, THBS3, THBS4, THSD4, TIMP2, TIMP3, TINAG, TINAGL1, TNN, TNNC1, TNR, TNXB, TPSB2,
TTF2, USH2A, VCAN, VIT, VTN, VWA1, VWA2, VWF, WNT2, WNT2B, WNT8A, ZG16, ZP2, ZP3, ZP4

Set: COLLAGEN-CONTAINING EXTRACELLULAR MATRIX
